# Venous Thrombosis

Organism: Mus musculus
Source: Rat Genome Database disease ontology annotations
Evidence codes: IDA direct assay; IMP mutant phenotype; ISO sequence orthology

The formation or presence of a blood clot (THROMBUS) within a vein.

Genes annotated directly (63):
- Comt (catechol-O-methyltransferase): susceptibility, ISO PMID:18064318
- Plau (plasminogen activator, urokinase): ISO from CTD PMID:15557913
- Il1rn (interleukin 1 receptor antagonist): susceptibility, ISO PMID:17413037
- Fga (fibrinogen alpha chain): ISO PMID:22353194; ISO PMID:23199547
- Itgb3 (integrin beta 3): susceptibility, ISO PMID:21813062
- Ccl2 (C-C motif chemokine ligand 2): ISO PMID:18167211
- F3 (coagulation factor III, tissue factor): ISO from CTD PMID:14967414 | treatment, ISO PMID:23833374; ISO PMID:27020817
- Pik3ca (phosphatidylinositol-4,5-bisphosphate 3-kinase catalytic subunit alpha): ISO from ClinVar PMID:22209294
- Mefv (Mediterranean fever): ISO from ClinVar PMID:16378925
- Pecam1 (platelet/endothelial cell adhesion molecule 1): susceptibility, ISO PMID:25846278
- Mmp3 (matrix metallopeptidase 3): ISO PMID:20515599
- Plat (plasminogen activator, tissue): ISO from CTD PMID:11144008; ISO from ClinVar PMID:25741868
- Serpina10 (serine (or cysteine) peptidase inhibitor, clade A (alpha-1 antiproteinase, antitrypsin), member 10): ISO from CTD PMID:15461625
- F12 (coagulation factor XII (Hageman factor)): ISO from ClinVar PMID:25741868 | susceptibility, ISO PMID:15116249; ISO PMID:20141580
- Apoe (apolipoprotein E): IMP PMID:22119245
- Gp6 (glycoprotein 6 platelet): ISO PMID:25253166 | treatment, IMP PMID:16254207
- Vwf (Von Willebrand factor): ISO from ClinVar PMID:12649144
- F5 (coagulation factor V): ISO from ClinVar PMID:11950065; ISO from CTD PMID:12296757; ISO PMID:22707612; 3 more
- Mthfr (methylenetetrahydrofolate reductase): ISO PMID:10929044; ISO from CTD PMID:19123085 | susceptibility, ISO PMID:22707612
- Epo (erythropoietin): ISO from CTD PMID:12670338
- Kdr (kinase insert domain protein receptor): ISO from CTD PMID:26600200
- Cxcl5 (C-X-C motif chemokine ligand 5): ISO PMID:7749835
- F8 (coagulation factor VIII): ISO PMID:15634269; ISO from CTD PMID:16875063
- Fn1 (fibronectin 1): treatment, ISO PMID:9504130
- Tfpi (tissue factor pathway inhibitor): IMP PMID:17973652; ISO PMID:12560220; ISO from CTD PMID:18480984; 1 more
- Csf2 (colony stimulating factor 2 (granulocyte-macrophage)): ISO from CTD PMID:8120554
- Mmp9 (matrix metallopeptidase 9): IDA PMID:16920980; ISO PMID:20515599 | treatment, ISO PMID:27020817
- Hp (haptoglobin): ISO PMID:17203959
- Il18 (interleukin 18): ISO PMID:22318348
- Serpine1 (serine (or cysteine) peptidase inhibitor, clade E, member 1): ISO PMID:14653439; ISO PMID:26535698; ISO PMID:9535178
- Hif1a (hypoxia inducible factor 1, alpha subunit): ISO from CTD PMID:36162953
- Nos3 (nitric oxide synthase 3, endothelial cell): susceptibility, ISO PMID:23922896
- Mmp2 (matrix metallopeptidase 2): ISO PMID:16171603; ISO PMID:20515599
- Serpina5 (serine (or cysteine) peptidase inhibitor, clade A, member 5): susceptibility, ISO PMID:12139754
- Proc (protein C): IMP PMID:23550037; ISO PMID:10936861; ISO from CTD PMID:12730085; 5 more
- Serpinc1 (serine (or cysteine) peptidase inhibitor, clade C (antithrombin), member 1): IMP PMID:23550037; ISO PMID:23932013; ISO from ClinVar PMID:25741868; 1 more
- Il1a (interleukin 1 alpha): ISO PMID:17651586
- Gpx1 (glutathione peroxidase 1): IMP PMID:23426106
- Mmp14 (matrix metallopeptidase 14 (membrane-inserted)): IDA PMID:16171603
- F11 (coagulation factor XI): susceptibility, ISO PMID:10706899
- Il1b (interleukin 1 beta): ISO PMID:17651586
- F7 (coagulation factor VII): ISO from CTD PMID:14967414 | treatment, ISO PMID:16378835
- Pf4 (platelet factor 4): ISO PMID:32347511
- Mme (membrane metallo endopeptidase): ISO from ClinVar PMID:25741868
- Slc38a8 (solute carrier family 38, member 8): ISO from ClinVar PMID:25741868
- Plg (plasminogen): ISO from ClinVar PMID:25741868; ISO from CTD PMID:7215189
- F2 (coagulation factor II): ISO from CTD PMID:12296757; ISO PMID:23535565; ISO from ClinVar PMID:25741868; 1 more
- Cbs (cystathionine beta-synthase): ISO from ClinVar PMID:25741868
- F13a1 (coagulation factor XIII, A1 subunit): ISO from CTD PMID:10365735; ISO PMID:9920839 | susceptibility, ISO PMID:12358922
- Adamts13 (ADAM metallopeptidase with thrombospondin type 1 motif 13): ISO from ClinVar PMID:25741868 | treatment, ISO PMID:21095090
- Fgb (fibrinogen beta chain): ISO from ClinVar PMID:12573244
- Il10 (interleukin 10): susceptibility, ISO PMID:16807647
- Ppbp (pro-platelet basic protein): ISO PMID:32347511 | ameliorates, IMP PMID:23550035
- Sptlc1 (serine palmitoyltransferase, long chain base subunit 1): ISO from ClinVar PMID:11242114
- Kcna1 (potassium voltage-gated channel, shaker-related subfamily, member 1): ISO from ClinVar PMID:28492532
- Vcam1 (vascular cell adhesion molecule 1): ISO PMID:23199547
- Il6 (interleukin 6): treatment, ISO PMID:23833374
- F13b (coagulation factor XIII, beta subunit): ISO from CTD PMID:16241947; ISO from ClinVar PMID:25741868
- Jak2 (Janus kinase 2): ISO PMID:17059429; ISO from CTD PMID:20434300; ISO PMID:23845539
- Tbxa2r (thromboxane A2 receptor): treatment, ISO PMID:7848332
- Pigm (phosphatidylinositol glycan anchor biosynthesis, class M): ISO from CTD PMID:16767100
- Habp2 (hyaluronic acid binding protein 2): ISO PMID:22421107
- Pros1 (protein S (alpha)): ISO from ClinVar PMID:10613647; ISO PMID:9424998

Genes annotated directly: ISO from ClinVar (4):
Cd46, Npr2, Stag2, Usp7

Shown not to apply (3):
- Itga2 (integrin alpha 2)
- Jak2 : no association, ISO PMID:23845539
- Mthfr : no association, ISO PMID:10792297; ISO PMID:12442281

Further genes annotated to more specific terms (21):
Apoa1, Aqp1, Aqp4, Crp, Fbn2, Fgf2, Gpx3, H2-M2, H2-Q4, Igf1r, Itga2, Kcnj10, Kif11, Mir223, Nrp1, Pon1, Serpinf1, Thbd, Ttn, Vegfa, Vegfb

Identifier: DOID:9003871
Synonyms: deep vein thromboses; Deep Vein Thrombosis; deep venous thromboses; Deep Venous Thrombosis; DVT; Phlebothromboses
Parent terms: is a thrombosis; is a vein disease
Child terms with annotated genes: Budd-Chiari syndrome (4); portal vein thrombosis (7); retinal vein occlusion (19); thrombophlebitis (4); cerebral venous thrombosis (4); Lower Extremity Deep Vein Thrombosis (1)
